Organism: Homo sapiens
Source: DGIdb

Targets (6):
- AR (androgen receptor): DTC
- BMP2 (bone morphogenetic protein 2): DTC
- CYP1A2 (cytochrome P450 family 1 subfamily A member 2): DTC
- CYP3A4 (cytochrome P450 family 3 subfamily A member 4): DTC
- TRPA1 (transient receptor potential cation channel subfamily A member 1): inhibitor; ChEMBL
- TRPV4 (transient receptor potential cation channel subfamily V member 4): inhibitor; ChEMBL

Compound: BUTAMBEN
